# cfa-miR-8851

Organism: Canis lupus familiaris
Source: miRDB v6.0
Method: targets predicted by MirTarget, scored from 50 to 100; a score above 80 is most likely real

Predicted targets, score 80 to 90 (27):
ATP8A2 BICC1 CC2D2B CGGBP1 CLDN20 DZIP3 FASLG FBLN7 FOS GKAP1 GRIA4 HEATR3 KPNA4 MARCKSL1 MRFAP1 MRTFA NOCT OSBPL10 PHF21A PLAGL2 RGL1 RIDA RNF24 RUFY2 SNAP91
TMEM218 VLDLR

Predicted targets, score 90 to 100 (5):
- AFG1L (AFG1 like ATPase)
- DNAJC9 (DnaJ heat shock protein family (Hsp40) member C9)
- EMC7 (ER membrane protein complex subunit 7)
- GARIN5A (golgi associated RAB2 interactor 5A)
- TGFB3 (transforming growth factor beta 3)

Transcript models since retired from RefSeq, score 80 or more (67):
- XM_003432618
- XM_003434643
- XM_003434973
- XM_005615907
- XM_005618787
- XM_005618788
- XM_005618789
- XM_005618790
- XM_005618791
- XM_005618792
- XM_005621273
- XM_005622877
- XM_005622878
- XM_005627014
- XM_005627015
- XM_005627683
- XM_005631294
- XM_005631791
- XM_005631792
- XM_005634327
- XM_005634919
- XM_014106940
- XM_014106941
- XM_014108845
- XM_014108846
- XM_014108847
- XM_014108848
- XM_014108849
- XM_014108850
- XM_014108853
- XM_014108854
- XM_014108855
- XM_014109485
- XM_014109712
- XM_014110221
- XM_014110433
- XM_014111409
- XM_014112703
- XM_014112704
- XM_014112705
- XM_014112812
- XM_014112814
- XM_014112848
- XM_014112849
- XM_014117336
- XM_014118016
- XM_014118017
- XM_014118018
- XM_014118019
- XM_014119639
- XM_014121047
- XM_014121050
- XM_014121053
- XM_014121055
- XM_014121056
- XM_014121058
- XM_014121059
- XM_014121061
- XM_014121062
- XM_014121063
- XM_536335
- XM_537186
- XM_547608
- XM_850079
- XM_852797
- XM_856322
- XM_856804
